Organism: Homo sapiens
Source: miEAA, miRTarBase mature

microRNAs (41):
- hsa-let-7b-5p
- hsa-miR-124-3p
- hsa-miR-1296-5p
- hsa-miR-147a
- hsa-miR-181a-5p
- hsa-miR-181b-5p
- hsa-miR-181c-5p
- hsa-miR-181d-5p
- hsa-miR-186-3p
- hsa-miR-1910-3p
- hsa-miR-216b-5p
- hsa-miR-2682-5p
- hsa-miR-2909
- hsa-miR-3191-5p
- hsa-miR-34b-5p
- hsa-miR-3622a-5p
- hsa-miR-3911
- hsa-miR-4423-3p
- hsa-miR-4436b-3p
- hsa-miR-449c-5p
- hsa-miR-4632-5p
- hsa-miR-4761-3p
- hsa-miR-4768-5p
- hsa-miR-5582-5p
- hsa-miR-6081
- hsa-miR-644a
- hsa-miR-6511a-5p
- hsa-miR-657
- hsa-miR-6728-3p
- hsa-miR-6735-5p
- hsa-miR-6769a-3p
- hsa-miR-6808-5p
- hsa-miR-6809-3p
- hsa-miR-6826-5p
- hsa-miR-6833-3p
- hsa-miR-6847-5p
- hsa-miR-6879-5p
- hsa-miR-6893-5p
- hsa-miR-7843-5p
- hsa-miR-892a
- hsa-miR-940

microRNA set: RHOG
